Organism: Homo sapiens
Source: Gene Ontology annotations
Aspect: biological process
Evidence codes: IEA electronic annotation

Genes annotated directly (1):
- MMP2 (matrix metallopeptidase 2): involved in, IEA

Further genes annotated to more specific terms (3):
- FGFR2 (fibroblast growth factor receptor 2)
- NKX3-1 (NK3 homeobox 1)
- SOX9 (SRY-box transcription factor 9)

GO term: prostate gland epithelium morphogenesis
The process in which the anatomical structures of epithelia of the prostate gland are generated and organized. An epithelium consists of closely packed cells arranged in one or more layers, that covers the outer surfaces of the body or lines any internal cavity or tube.
Identifier: GO:0060740
Parent terms: is a morphogenesis of an epithelium; is a developmental process involved in reproduction; part of prostate gland morphogenesis
Child terms with annotated genes: branching involved in prostate gland morphogenesis (2); primary prostatic bud elongation (1); prostate epithelial cord elongation (1); prostate glandular acinus morphogenesis (1)
